Organism: Drosophila melanogaster
Source: FlyBase gene groups

Proteasome regulatory particle atpases (RPT) (9):
Rpt6, Rpt3, Rpt3R, Rpt5, Rpt1, Rpt6R, Rpt4R, Rpt4, Rpt2

Proteasome regulatory particle non-atpases (RPN) (16):
- Uch-L5R (Uch-L5-related)
- Rpn8 (Regulatory particle non-ATPase 8)
- Rpn13R (Regulatory particle non-ATPase 13-related)
- Rpn7 (Regulatory particle non-ATPase 7)
- Rpn2 (Regulatory particle non-ATPase 2)
- Rpn9 (Regulatory particle non-ATPase 9)
- Rpn12R (Regulatory particle non-ATPase 12-related)
- Rpn1 (Regulatory particle non-ATPase 1)
- Rpn6 (Regulatory particle non-ATPase 6)
- Rpn5 (Regulatory particle non-ATPase 5)
- Rpn12 (Regulatory particle non-ATPase 12)
- Rpn10 (Regulatory particle non-ATPase 10)
- Uch-L5 (Ubiquitin carboxy-terminal hydrolase L5)
- Rpn13 (Regulatory particle non-ATPase 13)
- Rpn3 (Regulatory particle non-ATPase 3)
- Rpn11 (Regulatory particle non-ATPase 11)

Gene group: Proteasome regulatory particle subunits (PSM19S)
Identifier: FBgg0001454
Parent terms: subgroup of Proteasome subunits (PSM)
Child terms with annotated genes: Proteasome regulatory particle atpases (RPT) (9); Proteasome regulatory particle non-atpases (RPN) (16)
